Organism: Homo sapiens
Source: miRecords validated targets

Validated targets (6):
- MYC (MYC proto-oncogene, bHLH transcription factor): PMID 18802929
- BCL2 (BCL2 apoptosis regulator): PMID 18803879
- NOTCH2 (notch receptor 2): PMID 18803879
- HMGA2 (high mobility group AT-hook 2): PMID 18803879
- NOTCH1 (notch receptor 1): PMID 18803879
- NOTCH4 (notch receptor 4): PMID 18803879

microRNA: hsa-miR-34b
